Organism: Caenorhabditis elegans
Source: Gene Ontology annotations
Aspect: biological process
Evidence codes: IBA biological aspect of ancestor; IEA electronic annotation; ISS sequence or structural similarity

Genes annotated directly (4):
- luc-7L (LUC7-related splicing factor homolog): involved in, IEA; IBA
- Y119D3B.12 (LUC7 related splicing factor homolog;Luc7-like protein 3): involved in, IEA; IBA
- luc-7L3 (Luc7-like protein 3): involved in, IEA; IBA
- rsp-3 (putative splicing factor, arginine/serine-rich 3): involved in, ISS PMID:10747030

Genes annotated directly: involved in, IBA (4):
- etr-1 (RRM domain-containing protein)
- F07D3.3 (RRM domain-containing protein)
- rnp-6 (Poly(U)-binding-splicing factor rnp-6)
- unc-75 (RRM domain-containing protein)

Further genes annotated to more specific terms (6):
mog-2, uaf-1, prp-39, swp-1, snrp-3, isy-1

GO term: mRNA splice site recognition
Selection of a splice site by components of the assembling spliceosome.
Identifier: GO:0006376
Parent terms: is a protein-RNA complex assembly; part of spliceosomal complex assembly
Child terms with annotated genes: mRNA 3'-splice site recognition (3); mRNA 5'-splice site recognition (3)
